# ZNF865 (zinc finger protein 865)

Organism: Homo sapiens
Source: ChEA3 tissue library, innate immunity
Content: genes co-expressed with the factor in samples of this tissue

Co-expressed genes (300):
PRR14, PPP1R35, ARHGDIA, TMEM259, FIZ1, UBALD1, IRF2BP1, SF3A2, MAP2K7, SPI1, ZNF580, ZNF787, TBC1D10B, FOXP4, ZBTB7A, NACC1, SCAF1, WASH7P, RAB11B, PPP1R12C, FBRSL1, FBRS, REXO1, GSK3A, ZNF668,
CRTC1, DCAF15, KLF16, ZNF628, TAF10, EFHD2, ABHD17A, BICRA, JMJD8, MYPOP, LRCH4, INO80E, HDAC10, SCAMP4, SH3BP1, DAZAP1, TGFB1, CRTC2, ATP6V0C, DUS1L, SSBP4, MED15, SETD1A, HSF1, NCOR2,
ERF, CAPN15, LYL1, SH2B1, NPRL3, CTD-2369P2.12, SNAPC4, MMP24OS, MBD6, URM1, SAP25, LY6G5B, OTUD5, ATXN2L, ARAF, MAP1S, TSC22D4, TRIR, WAS, RPL28, PABPN1, SART1, RING1, DHX34, RNF167,
D2HGDH, EML3, CSNK2B, UBALD2, RAB1B, PRR22, CNOT3, RFNG, TMUB1, ADAT3, MAP3K11, SNRNP70, GMIP, EPN1, SGTA, CTDP1, FHL3, GLI4, NAA60, KMT2B, ZYX, ZNF444, ZBTB45, SLC66A2, SLC2A4RG,
ANKRD13D, SUPT6H, RAD23A, SH3BP2, TESK1, RIN3, DPP7, RFX1, GGA1, EXOC3, NFIC, ANAPC2, RANBP3, MBD3, LRP3, NCF4, STX1A, WASH2P, TRAPPC14, ATG4B, CLCN7, FMNL1, HOMER3, MIDN, VAC14,
ZNF598, ZNF768, SH3GL1, GPSM3, FKBP8, CLASRP, FBXL19, ZMIZ2, RALY, R3HDM4, C11orf68, SIRT6, CSNK1G2, PPP1R37, FAM193B, CTDNEP1, RARA, ZNF513, E2F4, RP11-274B21.2, ICOSLG, PWWP2B, IER5L, PPP4C, RABL6,
ADRM1, PPAN-P2RY11, CIC, MGRN1, WASHC1, UBE2M, PRCC, RPL27, WBP2, MAZ, TJAP1, KLHL17, PLCB3, RNPEPL1, KXD1, MPZ, DGAT1, AC009065.1, TOR4A, LMF2, TNK2, CACTIN, ZNF579, P2RY11, SAMD4B,
VPS37B, WIZ, GATAD2A, GRK2, MT-CO2, MAP2K2, PPRC1, GNB2, SMG9, PCNX3, KIAA2013, CAPNS1, HGS, EME2, BCL7B, TFE3, SF3B4, PPAN, SNRPA, AGAP6, SYMPK, WASH6P, ASPSCR1, ZNF646, FAM229A,
RNF126, RP11-1259L22.2, PHF23, SLC10A3, STXBP2, ZBTB7B, RPUSD1, DDA1, CARD19, CPSF1, SPNS1, NOP53, BCL2L12, FGFRL1, KMT2D, PTPN23, SSU72, CHERP, ARL8A, EVA1B, NELFB, LPAR2, SETD6, ATF5, USF2,
BAX, TEPSIN, PPP6R2, C3orf62, RP11-291L22.9, TIMP1, SETD1B, NBEAL1, TPBGL, PNPLA2, NDOR1, IRAK1, MTATP6P1, INTS1, PRR12, SHARPIN, RNF44, DGKZ, PHC2, COL23A1, TNFRSF1A, CPTP, ARHGEF1, LRFN4, MROH6,
RHBDD3, DOT1L, CAPZB, UBA52, RBM42, CFAP410, RP11-259G18.2, ZNF384, C8orf58, VEGFB, PVRIG2P, FO538757.1, AGAP3, BRD4, CLN6, ABCD1, ARHGAP4, PGAP6, USP36, ATP5MF, TSNARE1, FAM20C, ZFPM1, BRPF1, RP11-384K6.6,
MLLT6, POLR2E, MAP7D1, TMC8, CORO7, KREMEN2, OR7E38P, PDLIM7, PTDSS2, FBXL6, AP5Z1, COPE, MICALL2, CCDC124, LZTS2, TMEM51, SYVN1, TAF1C, CISD3, HDAC7, RHOT2, CAMTA2, NME4, RTEL1-TNFRSF6B, BRI3
